Structure: larval LO1 motor neuron
Species: Drosophila melanogaster
Database: Alliance of Genome Resources curated wild-type expression
Description: Motor neuron that innervates the external lateral oblique muscle 1.
Identifier: FBbt:00110273
Synonyms: MN-LO1; MN5-Ib
Parent terms: is a type Ib motor neuron; is a larval external muscle motor neuron

Genes expressed here (1):
- B-H1 (BarH1): (third instar larval stage, in situ reporter) PMID:27427461
